Organism: Homo sapiens
Source: Enrichr library Rare Diseases AutoRIF Gene Lists
Set type: genes associated with a disease
Resource: https://amp.pharm.mssm.edu/geneshot/

Genes (72):
LTB INVS TMBIM6 TG MIF PKN1 GAL BCR OMP AHR MAL AFP STS LGALS1 HAL KIT CASP3 MAG TLR9 CD4 LTA GAN LAT GNE MUSK
HMGB1 SPMIP8 PDF NODAL GPI CFP MARS1 CXCL11 MLN IVD POLE BAX NOS2 HLA-A MIP TLR2 SRI TF FGG ATG5 ASL BOLL RPSA ITCH SRM
INA SMS EPRS1 ADO BAD CAD CRP PREP KY CXCL10 TEC PIP CYC1 MARCO HP TLR4 APP CGA HLA-B GALE PTGS2 SACS

Gene set: Lymphogranuloma venereum
